VIRMA (Homo sapiens): relations recorded in curated interaction databases (part 2 of 4)

VIRMA interacts with FAM120A (BioGRID) [PMID 29507755]; FAM135A (BioGRID) [PMID 29507755]; FAM13A (BioGRID) [PMID 29507755]; FAM162A (BioGRID) [PMID 29507755]; FAM168A (BioGRID) [PMID 29507755]; FAM169A (BioGRID) [PMID 29507755]; FAM171A1 (BioGRID) [PMID 29507755]; FAM186B (BioGRID) [PMID 29507755]; FAM193A (BioGRID) [PMID 29507755]; FAM3C (BioGRID) [PMID 29507755]; FAM53A (BioGRID) [PMID 29507755]; FAM53B (BioGRID) [PMID 29507755]; FAM78A (BioGRID) [PMID 29507755]; FAM83G (BioGRID) [PMID 29507755]; FAM83H (BioGRID) [PMID 29507755]; FANCB (BioGRID) [PMID 29507755]; FANCI (BioGRID) [PMID 29507755]; FANCM (BioGRID) [PMID 29507755]; FARP2 (BioGRID) [PMID 29507755]; FASN (BioGRID) [PMID 29507755]; FAT1 (BioGRID) [PMID 29507755]; FAT4 (BioGRID) [PMID 29507755]; FAXDC2 (BioGRID) [PMID 29507755]; FBN1 (BioGRID) [PMID 29507755]; FBN2 (BioGRID) [PMID 29507755].
VIRMA interacts with FBXL14 (BioGRID) [PMID 29507755]; FBXL17 (BioGRID) [PMID 29507755]; FBXL18 (BioGRID) [PMID 29507755]; FBXL19-AS1 (BioGRID) [PMID 29507755]; FBXL4 (BioGRID) [PMID 29507755]; FBXO21 (BioGRID) [PMID 29507755]; FBXO31 (BioGRID) [PMID 29507755]; FBXO38 (BioGRID) [PMID 29507755]; FBXW7 (BioGRID) [PMID 29507755]; FEM1A (BioGRID) [PMID 29507755]; FEM1B (BioGRID) [PMID 29507755]; FGD4 (BioGRID) [PMID 29507755]; FGD6 (BioGRID) [PMID 29507755]; FGFBP1 (BioGRID) [PMID 33961781]; FGFR1 (BioGRID) [PMID 29507755]; FHDC1 (BioGRID) [PMID 29507755]; FHIP1A (BioGRID) [PMID 29507755]; FICD (BioGRID) [PMID 29507755]; FIGN (BioGRID) [PMID 29507755]; FIRRE (BioGRID) [PMID 29507755]; FKBP15 (BioGRID) [PMID 29507755]; FKBP4 (BioGRID) [PMID 29507755]; FKBP8 (BioGRID) [PMID 29507755]; FLG2 (BioGRID) [PMID 29507755]; FLII (BioGRID) [PMID 29507755].
VIRMA interacts with FLNA (BioGRID) [PMID 29507755]; FLNB (BioGRID) [PMID 29507755]; FLRT1 (BioGRID) [PMID 29507755]; FMNL2 (BioGRID) [PMID 29507755]; FN1 (BioGRID) [PMID 29507755]; FNBP1 (BioGRID) [PMID 29507755]; FNDC3B (BioGRID) [PMID 29507755]; FNDC5 (BioGRID) [PMID 29507755]; FNIP2 (BioGRID) [PMID 29507755]; FOCAD (BioGRID) [PMID 29507755]; FOSL2 (BioGRID) [PMID 29507755]; FOXK1 (BioGRID) [PMID 29507755]; FOXK2 (BioGRID) [PMID 29507755]; FOXN3 (BioGRID) [PMID 29507755]; FOXO1 (BioGRID) [PMID 29507755]; FOXO3 (BioGRID) [PMID 29507755]; FOXO3B (BioGRID) [PMID 29507755]; FOXP1 (BioGRID) [PMID 29507755]; FOXP2 (BioGRID) [PMID 29507755]; FOXRED1 (BioGRID) [PMID 29507755]; FRMD6 (BioGRID) [PMID 29507755]; FRY (BioGRID) [PMID 29507755]; FRYL (BioGRID) [PMID 29507755]; FSCN2 (BioGRID) [PMID 29507755]; FTH1 (BioGRID) [PMID 29507755].
VIRMA interacts with FTSJ3 (BioGRID) [PMID 29507755]; FTX (BioGRID) [PMID 29507755]; FUBP1 (BioGRID) [PMID 29507755, 31553912]; FUS (BioGRID) [PMID 29507755]; FUT10 (BioGRID) [PMID 29507755]; FYCO1 (BioGRID) [PMID 29507755]; FZD10-AS1 (BioGRID) [PMID 29507755]; FZD5 (BioGRID) [PMID 29507755]; FZD7 (BioGRID) [PMID 29507755]; G3BP1 (BioGRID) [PMID 29507755]; G6PD (BioGRID) [PMID 29507755]; GAB1 (BioGRID) [PMID 29507755]; GAB2 (BioGRID) [PMID 29507755]; GABRQ (BioGRID) [PMID 29507755]; GALK2 (BioGRID) [PMID 29507755]; GALNT10 (BioGRID) [PMID 29507755]; GALNT2 (BioGRID) [PMID 29507755]; GAN (BioGRID) [PMID 29507755]; GANAB (BioGRID) [PMID 29507755]; GAPDH (BioGRID) [PMID 29507755]; GAPVD1 (BioGRID) [PMID 29507755]; GARNL3 (BioGRID) [PMID 29507755]; GARRE1 (BioGRID) [PMID 29507755]; GARS1 (BioGRID) [PMID 29507755]; GART (BioGRID) [PMID 29507755].
VIRMA interacts with GBF1 (BioGRID) [PMID 29507755]; GCC1 (BioGRID) [PMID 29507755]; GCN1 (BioGRID) [PMID 29507755]; GDA (BioGRID) [PMID 29507755]; GDAP2 (BioGRID) [PMID 29507755]; GDI1 (BioGRID) [PMID 29507755]; GEMIN4 (BioGRID) [PMID 29507755]; GEMIN5 (BioGRID) [PMID 29507755]; GFOD1 (BioGRID) [PMID 29507755]; GFPT1 (BioGRID) [PMID 29507755]; GID8 (BioGRID) [PMID 29507755]; GIGYF2 (BioGRID) [PMID 29507755]; GLG1 (BioGRID) [PMID 29507755]; GLI2 (BioGRID) [PMID 29507755]; GLI3 (BioGRID) [PMID 29507755]; GLUD1P3 (BioGRID) [PMID 29507755]; GLUL (BioGRID) [PMID 29507755]; GMDS-DT (BioGRID) [PMID 29507755]; GNA12 (BioGRID) [PMID 29507755]; GNAI2 (BioGRID) [PMID 29507755]; GNAO1 (BioGRID) [PMID 29507755]; GNAZ (BioGRID) [PMID 29507755]; GNB1 (BioGRID) [PMID 29507755]; GNG12 (BioGRID) [PMID 29507755]; GNPTAB (BioGRID) [PMID 29507755].
VIRMA interacts with GNS (BioGRID) [PMID 29507755]; GOLGA1 (BioGRID) [PMID 29507755]; GOLGA2 (BioGRID) [PMID 29507755]; GOLGA3 (BioGRID) [PMID 29507755]; GOLGA4 (BioGRID) [PMID 29507755]; GOLGB1 (BioGRID) [PMID 29507755]; GOLIM4 (BioGRID) [PMID 29507755]; GOLM1 (BioGRID) [PMID 29507755]; GOLT1B (BioGRID) [PMID 29507755]; GON4L (BioGRID) [PMID 29507755]; GPAM (BioGRID) [PMID 29507755]; GPATCH8 (BioGRID) [PMID 29507755]; GPC6 (BioGRID) [PMID 29507755]; GPD2 (BioGRID) [PMID 29507755]; GPHN (BioGRID) [PMID 29507755]; GPI (BioGRID) [PMID 29507755]; GPR135 (BioGRID) [PMID 29507755]; GPR157 (BioGRID) [PMID 29507755]; GPR158 (BioGRID) [PMID 29507755]; GPR37 (BioGRID) [PMID 29507755]; GPR89A (BioGRID) [PMID 29507755]; GPR89B (BioGRID) [PMID 29507755]; GPRIN1 (BioGRID) [PMID 29507755]; GPS1 (BioGRID) [PMID 29507755]; GRAMD1B (BioGRID) [PMID 29507755].
VIRMA interacts with GREB1 (BioGRID) [PMID 29507755]; GREB1L (BioGRID) [PMID 29507755]; GRIK2 (BioGRID) [PMID 29507755]; GRM2 (BioGRID) [PMID 29507755]; GRPEL1 (BioGRID) [PMID 29507755]; GSTM3 (BioGRID) [PMID 29507755]; GSTP1 (BioGRID) [PMID 29507755]; GTF2I (BioGRID) [PMID 29507755]; GTF3C1 (BioGRID) [PMID 29507755]; GTF3C3 (BioGRID) [PMID 29507755]; GTF3C4 (BioGRID) [PMID 29507755]; GUSBP1 (BioGRID) [PMID 29507755]; H1-2 (BioGRID) [PMID 29507755]; H1-4 (BioGRID) [PMID 29507755]; H2AC1 (BioGRID) [PMID 29507755]; H2AC11 (BioGRID) [PMID 29507755]; H2AC12 (BioGRID) [PMID 29507755]; H2AC13 (BioGRID) [PMID 29507755]; H2AC14 (BioGRID) [PMID 29507755]; H2AC15 (BioGRID) [PMID 29507755]; H2AC16 (BioGRID) [PMID 29507755]; H2AC17 (BioGRID) [PMID 29507755]; H2AC18 (BioGRID) [PMID 29507755]; H2AC19 (BioGRID) [PMID 29507755]; H2AC20 (BioGRID) [PMID 29507755].
VIRMA interacts with H2AC21 (BioGRID) [PMID 29507755]; H2AC25 (BioGRID) [PMID 29507755]; H2AC4 (BioGRID) [PMID 29507755]; H2AC6 (BioGRID) [PMID 29507755]; H2AC7 (BioGRID) [PMID 29507755]; H2AC8 (BioGRID) [PMID 29507755]; H2BC10 (BioGRID) [PMID 29507755]; H2BC11 (BioGRID) [PMID 29507755]; H2BC12 (BioGRID) [PMID 29507755]; H2BC13 (BioGRID) [PMID 29507755]; H2BC14 (BioGRID) [PMID 29507755]; H2BC15 (BioGRID) [PMID 29507755]; H2BC17 (BioGRID) [PMID 29507755]; H2BC18 (BioGRID) [PMID 29507755]; H2BC21 (BioGRID) [PMID 29507755]; H2BC26 (BioGRID) [PMID 29507755]; H2BC3 (BioGRID) [PMID 29507755]; H2BC4 (BioGRID) [PMID 29507755]; H2BC5 (BioGRID) [PMID 29507755]; H2BC6 (BioGRID) [PMID 29507755]; H2BC7 (BioGRID) [PMID 29507755]; H2BC8 (BioGRID) [PMID 29507755]; H2BC9 (BioGRID) [PMID 29507755]; H3C1 (BioGRID) [PMID 29507755]; H3C10 (BioGRID) [PMID 29507755].
VIRMA interacts with H3C13 (BioGRID) [PMID 29507755]; H3C14 (BioGRID) [PMID 29507755]; H3C15 (BioGRID) [PMID 29507755]; H3C2 (BioGRID) [PMID 29507755]; H3C4 (BioGRID) [PMID 29507755]; H3C7 (BioGRID) [PMID 29507755]; H4C1 (BioGRID) [PMID 29507755]; H4C11 (BioGRID) [PMID 29507755]; H4C12 (BioGRID) [PMID 29507755]; H4C13 (BioGRID) [PMID 29507755]; H4C14 (BioGRID) [PMID 29507755]; H4C15 (BioGRID) [PMID 29507755]; H4C16 (BioGRID) [PMID 29507755]; H4C2 (BioGRID) [PMID 29507755]; H4C3 (BioGRID) [PMID 29507755]; H4C4 (BioGRID) [PMID 29507755]; H4C5 (BioGRID) [PMID 29507755]; H4C6 (BioGRID) [PMID 29507755]; H4C8 (BioGRID) [PMID 29507755]; H4C9 (BioGRID) [PMID 29507755]; H6PD (BioGRID) [PMID 29507755]; HACD3 (BioGRID) [PMID 29507755]; HADHA (BioGRID) [PMID 29507755]; HASPIN (BioGRID) [PMID 29507755]; HAT1 (BioGRID) [PMID 29507755].
VIRMA interacts with HAX1 (BioGRID) [PMID 29507755]; HBM (IntAct/BioGRID) [PMID 32296183]; HCCS (BioGRID) [PMID 29507755]; HCFC1 (BioGRID) [PMID 29507755]; HCFC2 (BioGRID) [PMID 29507755]; HDAC1 (BioGRID) [PMID 29507755]; HDAC2 (BioGRID) [PMID 29507755]; HDAC4 (BioGRID) [PMID 29507755]; HDAC6 (BioGRID) [PMID 29507755]; HDLBP (BioGRID) [PMID 29507755]; HEATR1 (BioGRID) [PMID 29507755]; HEATR5A (BioGRID) [PMID 29507755]; HEATR5B (BioGRID) [PMID 29507755]; HECTD1 (BioGRID) [PMID 29507755]; HECTD4 (BioGRID) [PMID 29507755]; HECW1 (BioGRID) [PMID 29507755]; HEG1 (BioGRID) [PMID 29507755]; HELB (BioGRID) [PMID 29507755]; HELZ (BioGRID) [PMID 29507755]; HELZ2 (BioGRID) [PMID 29507755]; HERC1 (BioGRID) [PMID 29507755]; HERC2 (BioGRID) [PMID 29507755]; HERC2P3 (BioGRID) [PMID 29507755]; HERC3 (BioGRID) [PMID 29507755]; HERC5 (BioGRID) [PMID 29507755].
VIRMA interacts with HIC2 (BioGRID) [PMID 29507755]; HIF1A (BioGRID) [PMID 29507755]; HIP1 (BioGRID) [PMID 29507755]; HIPK1 (BioGRID) [PMID 29507755]; HIPK2 (BioGRID) [PMID 29507755]; HIPK3 (BioGRID) [PMID 29507755]; HIVEP1 (BioGRID) [PMID 29507755]; HIVEP2 (BioGRID) [PMID 29507755]; HIVEP3 (BioGRID) [PMID 29507755]; HK1 (BioGRID) [PMID 29507755]; HK2 (BioGRID) [PMID 29507755]; HLA-A (BioGRID) [PMID 29507755]; HLA-C (BioGRID) [PMID 29507755]; HLCS (BioGRID) [PMID 29507755]; HM13 (BioGRID) [PMID 29507755]; HMBOX1 (BioGRID) [PMID 29507755]; HMGB1 (BioGRID) [PMID 29507755]; HMMR (BioGRID) [PMID 29507755]; HNRNPA2B1 (BioGRID) [PMID 29507755]; HNRNPC (BioGRID) [PMID 29507755]; HNRNPCL2 (BioGRID) [PMID 33961781]; HNRNPF (BioGRID) [PMID 29507755]; HNRNPH1 (BioGRID) [PMID 29507755]; HNRNPH2 (BioGRID) [PMID 29507755]; HNRNPK (BioGRID) [PMID 29507755].
VIRMA interacts with HNRNPU (BioGRID) [PMID 29507755]; HNRNPUL1 (BioGRID) [PMID 29507755]; HOMER1 (BioGRID) [PMID 29507755]; HOOK1 (BioGRID) [PMID 29395067, 29507755]; HPS3 (BioGRID) [PMID 29507755]; HPS6 (BioGRID) [PMID 29507755]; HRH1 (BioGRID) [PMID 29507755]; HS6ST1 (BioGRID) [PMID 29507755]; HSP90AA1 (BioGRID) [PMID 29507755]; HSP90AB1 (BioGRID) [PMID 29507755]; HSP90B1 (BioGRID) [PMID 29507755]; HSP90B2P (BioGRID) [PMID 29507755]; HSPA1A (BioGRID) [PMID 29507755]; HSPA1B (BioGRID) [PMID 29507755]; HSPA2 (BioGRID) [PMID 29507755]; HSPA4 (BioGRID) [PMID 29507755]; HSPA5 (BioGRID) [PMID 29507755, 35831314]; HSPA6 (BioGRID) [PMID 29507755]; HSPA7 (BioGRID) [PMID 29507755]; HSPA8 (BioGRID) [PMID 29507755, 35831314]; HSPA9 (BioGRID) [PMID 29507755]; HSPB1 (BioGRID) [PMID 29507755]; HSPD1 (BioGRID) [PMID 29507755]; HSPE1 (BioGRID) [PMID 29507755]; HSPG2 (BioGRID) [PMID 29507755].
VIRMA interacts with HSPH1 (BioGRID) [PMID 29507755]; HTATSF1 (BioGRID) [PMID 29507755]; HTT (BioGRID) [PMID 29507755]; HUWE1 (BioGRID) [PMID 29507755]; HYOU1 (BioGRID) [PMID 29507755]; IARS1 (BioGRID) [PMID 29507755]; ICAM1 (BioGRID) [PMID 29507755]; ICE1 (BioGRID) [PMID 29507755]; ICOSLG (BioGRID) [PMID 29507755]; IER3IP1 (BioGRID) [PMID 29507755]; IFFO2 (BioGRID) [PMID 29507755]; IFI16 (BioGRID) [PMID 29507755]; IFIT5 (BioGRID) [PMID 29507755]; IFITM3 (BioGRID) [PMID 29507755]; IFT57 (BioGRID) [PMID 29507755]; IGF1R (BioGRID) [PMID 29507755]; IGF2BP2 (BioGRID) [PMID 29507755]; IGF2BP3 (BioGRID) [PMID 33961781]; IGF2R (BioGRID) [PMID 29507755]; IGFALS (BioGRID) [PMID 29507755]; IGKV2D-40 (BioGRID) [PMID 29507755]; IGSF3 (BioGRID) [PMID 29507755]; IGSF8 (BioGRID) [PMID 29507755]; IKBIP (BioGRID) [PMID 29507755]; IL16 (BioGRID) [PMID 29507755].
VIRMA interacts with IL17RD (BioGRID) [PMID 29507755]; ILF2 (BioGRID) [PMID 29507755]; ILF3 (BioGRID) [PMID 29507755]; ILVBL (BioGRID) [PMID 29507755]; IMMT (BioGRID) [PMID 29507755]; IMPDH2 (BioGRID) [PMID 29507755]; INCENP (BioGRID) [PMID 29507755]; INO80 (BioGRID) [PMID 29507755]; INO80D (BioGRID) [PMID 29507755]; INPP4A (BioGRID) [PMID 29507755]; INSR (BioGRID) [PMID 29507755]; INTS1 (BioGRID) [PMID 29507755]; INTS3 (BioGRID) [PMID 29507755]; INTU (BioGRID) [PMID 29507755]; INVS (BioGRID) [PMID 29507755]; IPO11 (BioGRID) [PMID 29507755]; IPO4 (BioGRID) [PMID 29507755]; IPO5 (BioGRID) [PMID 29507755]; IPO7 (BioGRID) [PMID 29507755]; IPO8 (BioGRID) [PMID 29507755]; IPO9 (BioGRID) [PMID 29507755]; IPP (BioGRID) [PMID 29507755]; IQGAP1 (BioGRID) [PMID 29507755]; IQGAP2 (BioGRID) [PMID 29507755]; IQSEC1 (BioGRID) [PMID 29507755].
VIRMA interacts with IRF2BP2 (BioGRID) [PMID 29507755]; IRF2BPL (BioGRID) [PMID 29507755]; IRS1 (BioGRID) [PMID 29507755]; IRS2 (BioGRID) [PMID 29507755]; ITCH (BioGRID) [PMID 29507755]; ITGA1 (BioGRID) [PMID 29507755]; ITGA2 (BioGRID) [PMID 29507755]; ITGA5 (BioGRID) [PMID 29507755]; ITGA6 (BioGRID) [PMID 29507755]; ITGAV (BioGRID) [PMID 29507755]; ITGB1 (BioGRID) [PMID 29507755]; ITGB4 (BioGRID) [PMID 29507755]; ITGB8 (BioGRID) [PMID 29507755]; ITPKB (BioGRID) [PMID 29507755]; ITPR1 (BioGRID) [PMID 29507755]; ITPR2 (BioGRID) [PMID 29507755]; ITPR3 (BioGRID) [PMID 29507755]; ITPRID2 (BioGRID) [PMID 29507755]; ITPRIP (BioGRID) [PMID 29507755]; ITSN1 (BioGRID) [PMID 29507755]; ITSN2 (BioGRID) [PMID 29507755]; IVNS1ABP (BioGRID) [PMID 29507755]; JADE1 (BioGRID) [PMID 29507755]; JADE2 (BioGRID) [PMID 29507755]; JAG1 (BioGRID) [PMID 29507755].
VIRMA interacts with JAK1 (BioGRID) [PMID 29507755]; JAKMIP3 (BioGRID) [PMID 29507755]; JARID2 (BioGRID) [PMID 29507755]; JCAD (BioGRID) [PMID 29507755]; JHY (BioGRID) [PMID 29507755]; JMJD1C (BioGRID) [PMID 29507755]; JMY (BioGRID) [PMID 29507755]; JPH1 (BioGRID) [PMID 29507755]; JUN (IntAct/BioGRID) [PMID 25609649, 29507755]; JUP (BioGRID) [PMID 29507755]; KALRN (BioGRID) [PMID 29507755]; KANK1 (BioGRID) [PMID 29507755]; KANK4 (BioGRID) [PMID 29507755]; KANSL1 (BioGRID) [PMID 29507755]; KANTR (BioGRID) [PMID 29507755]; KARS1 (BioGRID) [PMID 29507755]; KAT6A (BioGRID) [PMID 29507755]; KAT6B (BioGRID) [PMID 29507755]; KAT7 (BioGRID) [PMID 29507755]; KATNIP (BioGRID) [PMID 29507755]; KBTBD7 (BioGRID) [PMID 29507755]; KCNC4 (BioGRID) [PMID 29507755]; KCNG3 (BioGRID) [PMID 29507755]; KCNK5 (BioGRID) [PMID 29507755]; KCNK7 (BioGRID) [PMID 29507755].
VIRMA interacts with KCNV2 (BioGRID) [PMID 29507755]; KCTD3 (BioGRID) [PMID 29507755]; KDM1A (BioGRID) [PMID 29507755]; KDM2A (BioGRID) [PMID 29507755]; KDM2B (BioGRID) [PMID 29507755]; KDM3A (BioGRID) [PMID 29507755]; KDM3B (BioGRID) [PMID 29507755]; KDM4A (BioGRID) [PMID 29507755]; KDM4B (BioGRID) [PMID 29507755]; KDM4C (BioGRID) [PMID 29507755]; KDM5A (BioGRID) [PMID 29507755]; KDM5B (BioGRID) [PMID 29507755]; KDM5C (BioGRID) [PMID 29507755]; KDM6A (BioGRID) [PMID 29507755]; KDM6B (BioGRID) [PMID 29507755]; KDM7A (BioGRID) [PMID 29507755]; KHDRBS1 (BioGRID) [PMID 29507755]; KHSRP (BioGRID) [PMID 29507755]; KIAA0232 (BioGRID) [PMID 29507755]; KIAA0319L (BioGRID) [PMID 29507755]; KIAA0513 (BioGRID) [PMID 29507755]; KIAA0586 (BioGRID) [PMID 29507755]; KIAA0825 (BioGRID) [PMID 29507755]; KIAA1217 (BioGRID) [PMID 29507755]; KIAA1549 (BioGRID) [PMID 29507755].
VIRMA interacts with KIAA1671 (BioGRID) [PMID 29507755]; KIAA1958 (BioGRID) [PMID 29507755]; KIDINS220 (BioGRID) [PMID 29507755]; KIF11 (BioGRID) [PMID 29507755]; KIF13A (BioGRID) [PMID 29507755]; KIF13B (BioGRID) [PMID 29507755]; KIF14 (BioGRID) [PMID 29507755]; KIF15 (BioGRID) [PMID 29507755]; KIF16B (BioGRID) [PMID 29507755]; KIF18A (BioGRID) [PMID 29507755]; KIF1B (BioGRID) [PMID 29507755]; KIF1C (BioGRID) [PMID 29507755]; KIF20A (BioGRID) [PMID 29507755]; KIF20B (BioGRID) [PMID 29507755]; KIF21A (BioGRID) [PMID 29507755]; KIF21B (BioGRID) [PMID 29507755]; KIF23 (BioGRID) [PMID 35831314]; KIF24 (BioGRID) [PMID 29507755]; KIF26A (BioGRID) [PMID 29507755]; KIF26B (BioGRID) [PMID 29507755]; KIF2A (BioGRID) [PMID 29507755]; KIF2C (BioGRID) [PMID 29507755]; KIF3A (BioGRID) [PMID 35831314]; KIF3B (BioGRID) [PMID 29507755]; KIF3C (BioGRID) [PMID 29507755].
VIRMA interacts with KIF4A (BioGRID) [PMID 29507755]; KIF5B (BioGRID) [PMID 29507755]; KIFAP3 (BioGRID) [PMID 29507755]; KIRREL1 (BioGRID) [PMID 29507755]; KLC1 (BioGRID) [PMID 29507755]; KLF12 (BioGRID) [PMID 29507755]; KLF13 (BioGRID) [PMID 29507755]; KLHL13 (BioGRID) [PMID 29507755]; KLHL15 (BioGRID) [PMID 29507755]; KLHL18 (BioGRID) [PMID 29507755]; KLHL21 (BioGRID) [PMID 29507755]; KLHL24 (BioGRID) [PMID 29507755]; KLHL28 (BioGRID) [PMID 29507755]; KLHL36 (BioGRID) [PMID 29507755]; KLRC2 (BioGRID) [PMID 29507755]; KMT2A (BioGRID) [PMID 29507755]; KMT2B (BioGRID) [PMID 29507755]; KMT2C (BioGRID) [PMID 29507755]; KMT2D (BioGRID) [PMID 29507755]; KMT2E (BioGRID) [PMID 29507755]; KNL1 (BioGRID) [PMID 29507755]; KNTC1 (BioGRID) [PMID 29507755]; KPNA2 (BioGRID) [PMID 29507755]; KPNA5 (BioGRID) [PMID 29507755]; KPNA6 (BioGRID) [PMID 29507755].
VIRMA interacts with KPNB1 (IntAct/BioGRID) [PMID 26496610, 29507755]; KRT1 (BioGRID) [PMID 29507755]; KRT10 (BioGRID) [PMID 29507755]; KRT14 (BioGRID) [PMID 29507755]; KRT16 (BioGRID) [PMID 29507755]; KRT17 (BioGRID) [PMID 29507755]; KRT18 (BioGRID) [PMID 29507755]; KRT2 (BioGRID) [PMID 29507755]; KRT5 (BioGRID) [PMID 29507755]; KRT6B (BioGRID) [PMID 29507755]; KRT7 (BioGRID) [PMID 29507755]; KRT8 (BioGRID) [PMID 29507755]; KRT9 (BioGRID) [PMID 29507755]; KSR1 (BioGRID) [PMID 29507755]; L1CAM (BioGRID) [PMID 29507755]; LAMA3 (BioGRID) [PMID 29507755]; LAMB1 (BioGRID) [PMID 29507755]; LAMC1 (BioGRID) [PMID 29507755]; LAMP1 (BioGRID) [PMID 29507755]; LARP1 (BioGRID) [PMID 29507755]; LARS1 (BioGRID) [PMID 29507755]; LARS2 (BioGRID) [PMID 29507755]; LATS1 (BioGRID) [PMID 29507755]; LATS2 (BioGRID) [PMID 29507755]; LCLAT1 (BioGRID) [PMID 29507755].
VIRMA interacts with LCOR (BioGRID) [PMID 29507755]; LDHA (BioGRID) [PMID 29507755]; LDHB (BioGRID) [PMID 29507755]; LDLR (BioGRID) [PMID 29507755]; LDLRAD4 (BioGRID) [PMID 29507755]; LEMD3 (BioGRID) [PMID 29507755]; LETM1 (BioGRID) [PMID 29507755]; LGALS3BP (BioGRID) [PMID 29507755]; LGR4 (BioGRID) [PMID 24639526]; LIFR (BioGRID) [PMID 29507755]; LIG3 (BioGRID) [PMID 29507755]; LIMA1 (BioGRID) [PMID 29507755]; LIMCH1 (BioGRID) [PMID 29507755]; LINC00342 (BioGRID) [PMID 29507755]; LINC00630 (BioGRID) [PMID 29507755]; LINC00659 (BioGRID) [PMID 29507755]; LINC00842 (BioGRID) [PMID 29507755]; LINC00898 (BioGRID) [PMID 29507755]; LINC01108 (BioGRID) [PMID 29507755]; LINC01128 (BioGRID) [PMID 29507755]; LINC01347 (BioGRID) [PMID 29507755]; LINC01465 (BioGRID) [PMID 29507755]; LINC01572 (BioGRID) [PMID 29507755]; LINC02899 (BioGRID) [PMID 29507755]; LINC02910 (BioGRID) [PMID 33961781].
VIRMA interacts with LINC02912 (BioGRID) [PMID 29507755]; LMAN1 (BioGRID) [PMID 29507755]; LMAN2 (BioGRID) [PMID 29507755]; LMBRD2 (BioGRID) [PMID 29507755]; LMLN (BioGRID) [PMID 29507755]; LMNA (BioGRID) [PMID 29507755]; LMNB1 (BioGRID) [PMID 29507755]; LMNB2 (BioGRID) [PMID 29507755]; LMO7 (BioGRID) [PMID 29507755]; LMTK2 (BioGRID) [PMID 29507755]; LNPEP (BioGRID) [PMID 29507755]; LNX2 (BioGRID) [PMID 29507755]; LONP1 (BioGRID) [PMID 29507755]; LONP2 (BioGRID) [PMID 29507755]; LONRF3 (BioGRID) [PMID 29507755]; LPCAT1 (BioGRID) [PMID 29507755]; LPCAT3 (BioGRID) [PMID 29507755]; LPGAT1 (BioGRID) [PMID 29507755]; LPIN2 (BioGRID) [PMID 29507755]; LPP (BioGRID) [PMID 29507755]; LRBA (BioGRID) [PMID 29507755]; LRCH3 (BioGRID) [PMID 29507755]; LRFN3 (BioGRID) [PMID 29507755]; LRIG3 (BioGRID) [PMID 29507755]; LRP1 (BioGRID) [PMID 29507755].
VIRMA interacts with LRP12 (BioGRID) [PMID 29507755]; LRP4 (BioGRID) [PMID 29507755]; LRP5 (BioGRID) [PMID 29507755]; LRP6 (BioGRID) [PMID 29507755]; LRP8 (BioGRID) [PMID 29507755]; LRPPRC (BioGRID) [PMID 29507755]; LRRC37A (BioGRID) [PMID 29507755]; LRRC37A2 (BioGRID) [PMID 29507755]; LRRC37A4P (BioGRID) [PMID 29507755]; LRRC37B (BioGRID) [PMID 29507755]; LRRC59 (BioGRID) [PMID 29507755]; LRRC8A (BioGRID) [PMID 29507755]; LRRC8B (BioGRID) [PMID 29507755]; LRRC8C (BioGRID) [PMID 29507755]; LRRC8E (BioGRID) [PMID 29507755]; LSG1 (BioGRID) [PMID 29507755]; LSM12 (BioGRID) [PMID 29507755]; LTBP1 (BioGRID) [PMID 29507755]; LTN1 (BioGRID) [PMID 29507755]; LUC7L2 (BioGRID) [PMID 29507755]; LUZP1 (BioGRID) [PMID 29507755]; LYN (BioGRID) [PMID 29507755]; LYST (BioGRID) [PMID 29507755]; MACF1 (BioGRID) [PMID 29507755]; MACROD2 (BioGRID) [PMID 29507755].
VIRMA interacts with MADD (BioGRID) [PMID 29507755]; MAGED2 (BioGRID) [PMID 29507755]; MAGI1 (BioGRID) [PMID 29507755]; MAGI3 (BioGRID) [PMID 29507755]; MAMDC2 (BioGRID) [PMID 29507755]; MAML1 (BioGRID) [PMID 29507755]; MAML2 (BioGRID) [PMID 29507755]; MAML3 (BioGRID) [PMID 29507755]; MAMLD1 (BioGRID) [PMID 29507755]; MAN1A1 (BioGRID) [PMID 29507755]; MAN1A2 (BioGRID) [PMID 29507755]; MAN2A1 (BioGRID) [PMID 29507755]; MAP1A (BioGRID) [PMID 29507755]; MAP1B (BioGRID) [PMID 29507755]; MAP3K1 (BioGRID) [PMID 29507755]; MAP3K21 (BioGRID) [PMID 29507755]; MAP3K3 (BioGRID) [PMID 29507755]; MAP3K4 (BioGRID) [PMID 29507755]; MAP3K5 (BioGRID) [PMID 29507755]; MAP3K9 (BioGRID) [PMID 29507755]; MAP4 (BioGRID) [PMID 29507755]; MAP4K4 (BioGRID) [PMID 29507755]; MAP7 (BioGRID) [PMID 29507755]; MAP7D3 (BioGRID) [PMID 29507755]; MAPK1 (BioGRID) [PMID 29507755].
VIRMA interacts with MARF1 (BioGRID) [PMID 29507755]; MARK2 (BioGRID) [PMID 29507755]; MARS1 (BioGRID) [PMID 29507755]; MARVELD2 (BioGRID) [PMID 29507755]; MAST2 (BioGRID) [PMID 29507755]; MAT2A (BioGRID) [PMID 29507755]; MATN2 (BioGRID) [PMID 29507755]; MATR3 (BioGRID) [PMID 29507755]; MBD3 (BioGRID) [PMID 29507755]; MBD5 (BioGRID) [PMID 29507755]; MBP (BioGRID) [PMID 29507755]; MBTPS1 (BioGRID) [PMID 29507755]; MBTPS2 (BioGRID) [PMID 29507755]; MCAM (BioGRID) [PMID 29507755]; MCC (BioGRID) [PMID 29507755]; MCF2L (BioGRID) [PMID 29507755]; MCM10 (BioGRID) [PMID 29507755]; MCM2 (BioGRID) [PMID 29507755]; MCM3 (BioGRID) [PMID 29507755]; MCM3AP (BioGRID) [PMID 29507755]; MCM4 (BioGRID) [PMID 29507755]; MCM5 (BioGRID) [PMID 29507755]; MCM6 (BioGRID) [PMID 29507755]; MCM7 (BioGRID) [PMID 29507755]; MCPH1 (BioGRID) [PMID 29507755].
VIRMA interacts with MDH2 (BioGRID) [PMID 29507755]; MDN1 (BioGRID) [PMID 29507755]; MECOM (BioGRID) [PMID 29507755]; MED1 (BioGRID) [PMID 29507755]; MED12 (BioGRID) [PMID 29507755]; MED13 (BioGRID) [PMID 29507755]; MED13L (BioGRID) [PMID 29507755]; MED14 (BioGRID) [PMID 29507755]; MEGF8 (BioGRID) [PMID 29507755]; MET (BioGRID) [PMID 29507755]; METTL14 (IntAct/BioGRID) [PMID 29395067, 29507755]; METTL16 (BioGRID) [PMID 29507755]; METTL3 (IntAct/BioGRID) [PMID 29395067, 29507755]; MEX3B (BioGRID) [PMID 29507755]; MFHAS1 (BioGRID) [PMID 29507755]; MFSD4B (BioGRID) [PMID 29507755]; MFSD6 (BioGRID) [PMID 29507755]; MGA (BioGRID) [PMID 29507755]; MGAT5 (BioGRID) [PMID 29507755]; MGST1 (BioGRID) [PMID 29507755]; MIA3 (BioGRID) [PMID 29507755]; MIATNB (BioGRID) [PMID 29507755]; MIB1 (BioGRID) [PMID 29507755]; MICAL2 (BioGRID) [PMID 29507755]; MICAL3 (BioGRID) [PMID 29507755].
VIRMA interacts with MICALL1 (BioGRID) [PMID 29507755]; MICALL2 (BioGRID) [PMID 29507755]; MID1 (BioGRID) [PMID 29507755]; MIDEAS (BioGRID) [PMID 29507755]; MIEF1 (BioGRID) [PMID 29507755]; MIER3 (BioGRID) [PMID 29507755]; MIF (BioGRID) [PMID 29507755]; MIGA1 (BioGRID) [PMID 29507755]; MINAR1 (BioGRID) [PMID 29507755]; MIPOL1 (BioGRID) [PMID 29507755]; MIRLET7BHG (BioGRID) [PMID 29507755]; MITF (BioGRID) [PMID 29507755]; MKI67 (BioGRID) [PMID 29507755]; MKLN1 (BioGRID) [PMID 29507755]; MKX (BioGRID) [PMID 29507755]; MLEC (BioGRID) [PMID 29507755]; MLLT3 (BioGRID) [PMID 29507755]; MMS22L (BioGRID) [PMID 29507755]; MN1 (BioGRID) [PMID 29507755]; MOCOS (BioGRID) [PMID 29507755]; MOCS2 (BioGRID) [PMID 29507755]; MON2 (BioGRID) [PMID 29507755]; MORC2 (BioGRID) [PMID 29507755]; MORC3 (BioGRID) [PMID 29507755]; MPDZ (BioGRID) [PMID 29507755].
VIRMA interacts with MPHOSPH9 (BioGRID) [PMID 29507755]; MPRIP (BioGRID) [PMID 29507755]; MRC2 (BioGRID) [PMID 29507755]; MROH1 (BioGRID) [PMID 29507755]; MRPL14 (BioGRID) [PMID 29507755]; MRPL18 (BioGRID) [PMID 29507755]; MRPL20 (BioGRID) [PMID 29507755]; MRPL23 (BioGRID) [PMID 29507755]; MRPL37 (BioGRID) [PMID 29507755]; MRPL39 (BioGRID) [PMID 29507755]; MRPL41 (BioGRID) [PMID 29507755]; MRPL45 (BioGRID) [PMID 29507755]; MRPL50 (BioGRID) [PMID 29507755]; MRPS22 (BioGRID) [PMID 29507755]; MRPS23 (BioGRID) [PMID 29507755]; MRPS26 (BioGRID) [PMID 29507755]; MRPS27 (BioGRID) [PMID 29507755]; MRPS35 (BioGRID) [PMID 29507755]; MRTFA (BioGRID) [PMID 29507755]; MRTFB (BioGRID) [PMID 29507755]; MSH2 (BioGRID) [PMID 29507755]; MSH3 (BioGRID) [PMID 29507755]; MSH6 (BioGRID) [PMID 29507755]; MSN (BioGRID) [PMID 29507755]; MT-ATP6 (BioGRID) [PMID 29507755].
VIRMA interacts with MT-CO2 (BioGRID) [PMID 29507755]; MTA2 (BioGRID) [PMID 29507755]; MTCH2 (BioGRID) [PMID 29507755]; MTCL1 (BioGRID) [PMID 29507755]; MTCL2 (BioGRID) [PMID 29507755]; MTDH (BioGRID) [PMID 29507755]; MTF1 (BioGRID) [PMID 29507755]; MTHFD1 (BioGRID) [PMID 29507755]; MTHFD1L (BioGRID) [PMID 29507755]; MTHFR (BioGRID) [PMID 29507755]; MTMR12 (BioGRID) [PMID 29507755]; MTMR3 (BioGRID) [PMID 29507755]; MTMR4 (BioGRID) [PMID 29507755]; MTOR (BioGRID) [PMID 29507755]; MTR (BioGRID) [PMID 29507755]; MTRNR2L8 (BioGRID) [PMID 29507755]; MTUS2 (BioGRID) [PMID 29507755]; MUC16 (BioGRID) [PMID 29507755]; MXRA5 (BioGRID) [PMID 29507755]; MYB (BioGRID) [PMID 29507755]; MYC (BioGRID) [PMID 29507755]; MYCBP (BioGRID) [PMID 29507755]; MYCBP2 (BioGRID) [PMID 29507755]; MYCN (BioGRID) [PMID 35013218]; MYH10 (BioGRID) [PMID 29507755].
VIRMA interacts with MYH9 (BioGRID) [PMID 29507755]; MYL12A (BioGRID) [PMID 29507755]; MYL6 (BioGRID) [PMID 29507755]; MYLK (BioGRID) [PMID 29507755]; MYO10 (BioGRID) [PMID 29507755]; MYO18A (BioGRID) [PMID 29507755]; MYO1B (BioGRID) [PMID 29507755]; MYO1C (BioGRID) [PMID 29507755]; MYO1D (BioGRID) [PMID 29507755]; MYO1E (BioGRID) [PMID 29507755]; MYO5A (BioGRID) [PMID 29507755]; MYO6 (BioGRID) [PMID 29507755]; MYO9A (BioGRID) [PMID 29507755]; MYO9B (BioGRID) [PMID 29507755]; MYOF (BioGRID) [PMID 29507755]; MYORG (BioGRID) [PMID 29507755]; MYPN (BioGRID) [PMID 29507755]; N4BP2 (BioGRID) [PMID 29507755]; NAA35 (BioGRID) [PMID 29507755]; NACA (BioGRID) [PMID 29507755]; NAP1L1 (BioGRID) [PMID 29507755]; NARS1 (BioGRID) [PMID 29507755]; NAT10 (BioGRID) [PMID 29507755]; NAV1 (BioGRID) [PMID 29507755]; NAV2 (BioGRID) [PMID 29507755].
VIRMA interacts with NAXE (BioGRID) [PMID 29507755]; NBAS (BioGRID) [PMID 29507755]; NBEA (BioGRID) [PMID 29507755]; NBEAL1 (BioGRID) [PMID 29507755]; NBPF3 (BioGRID) [PMID 29507755]; NBPF8 (BioGRID) [PMID 29507755]; NBR1 (BioGRID) [PMID 29507755]; NCAPD2 (BioGRID) [PMID 29507755]; NCAPD3 (BioGRID) [PMID 29507755]; NCAPG (BioGRID) [PMID 29507755]; NCAPH (BioGRID) [PMID 29507755]; NCBP1 (BioGRID) [PMID 29507755]; NCKAP1 (BioGRID) [PMID 29507755]; NCKAP5 (BioGRID) [PMID 29507755]; NCKAP5L (BioGRID) [PMID 29507755]; NCLN (BioGRID) [PMID 29507755]; NCOA1 (BioGRID) [PMID 29507755]; NCOA2 (BioGRID) [PMID 29507755]; NCOA3 (BioGRID) [PMID 29507755]; NCOA6 (BioGRID) [PMID 29507755]; NCOR1 (BioGRID) [PMID 29507755]; NCOR2 (BioGRID) [PMID 29507755]; NCR3LG1 (BioGRID) [PMID 29507755]; NDE1 (BioGRID) [PMID 29507755]; NDST1 (BioGRID) [PMID 29507755].
VIRMA interacts with NDUFA4 (BioGRID) [PMID 29507755]; NDUFA5 (BioGRID) [PMID 29507755]; NDUFA9 (BioGRID) [PMID 29507755]; NDUFAF2 (BioGRID) [PMID 29507755]; NDUFB10 (BioGRID) [PMID 29507755]; NDUFB11 (BioGRID) [PMID 29507755]; NDUFS3 (BioGRID) [PMID 29507755]; NDUFS8 (BioGRID) [PMID 29507755]; NECTIN3 (BioGRID) [PMID 29507755]; NEDD4 (BioGRID) [PMID 29507755]; NEDD4L (BioGRID) [PMID 29507755]; NEDD9 (BioGRID) [PMID 29507755]; NEK4 (BioGRID) [PMID 29507755]; NELL2 (BioGRID) [PMID 29507755]; NEMP2 (BioGRID) [PMID 29507755]; NEO1 (BioGRID) [PMID 29507755]; NEU3 (BioGRID) [PMID 29507755]; NEXN (BioGRID) [PMID 29507755]; NF1 (BioGRID) [PMID 29507755]; NF2 (BioGRID) [PMID 29507755]; NFAT5 (BioGRID) [PMID 29507755]; NFATC2 (BioGRID) [PMID 29507755]; NFATC3 (BioGRID) [PMID 29507755]; NFIC (BioGRID) [PMID 29507755]; NFIL3 (BioGRID) [PMID 29507755].